Phenotype: Ventricular couplet
Species: Homo sapiens
Database: Human Phenotype Ontology gene annotations
Description: Two consecutive premature ventricular contractions (PVCs) with no intervening normal beats.
Identifier: HP:0034039
Synonyms: Doublet premature ventricular contractions
Parent terms: is a Premature ventricular contraction

Genes with this phenotype in their diseases (3):
- CASQ2 (calsequestrin 2): catecholaminergic polymorphic ventricular tachycardia 1 (OMIM:604772, 1/4)
- TRDN (triadin): catecholaminergic polymorphic ventricular tachycardia 1 (OMIM:604772, 1/4)
- RYR2 (ryanodine receptor 2): catecholaminergic polymorphic ventricular tachycardia 1 (OMIM:604772, 1/4)
